Organism: Homo sapiens
Source: Gene Ontology annotations
Aspect: molecular function
Evidence codes: IBA biological aspect of ancestor; IEA electronic annotation; TAS traceable author statement

Genes annotated directly (1):
- CSF3 (colony stimulating factor 3): enables, TAS PMID:2420009; IBA; IEA

GO term: granulocyte colony-stimulating factor receptor binding
Binding to a granulocyte colony-stimulating factor receptor.
Identifier: GO:0005130
Synonyms: G-CSF receptor ligand; GC-SF receptor ligand; granulocyte colony stimulating factor receptor binding
Parent terms: is a cytokine receptor binding; is a growth factor receptor binding
